Gene set: cudraflavone B
Species: Homo sapiens
Database: Harmonizome dataset CTD Gene-Chemical Interactions
Description: An extended flavonoid that consists of a pyranochromane skeleton that is 2H,6H-pyrano[3,2-g]chromen-6-one substituted by geminal methyl groups at position 2, a 2,4-dihydroxyphenyl group at position 8, a hydroxy group at position 5 and a prenyl group at position 7. Isolated from Morus alba and Morus species it exhibits anti-inflammatory activity. (Chemical Entities of Biological Interest Ontology, CHEBI_67850)
Link: http://ctdbase.org/detail.go?type=chem&acc=C542041
Set type: chemical
Association: gene-chemical associations by manual literature curation
Measurement: association by literature curation

Genes (12):
CDKN1B, BAX, BCL2, NFKBIA, CASP3, MAPK3, TP53, RELA, MAPK1, CDKN1A, RB1, SIRT1
